Organism: Homo sapiens
Source: Enrichr library Jensen TISSUES (part 2 of 5)
Set type: genes or proteins expressed in a tissue or cell type
Resource: http://tissues.jensenlab.org/

Genes, continued:
TPD52 TRIM64C C2CD2L PRM3 TIMM29 PARD3 UBE2L3 ATP6V1C1 JUNB FAM25G NT5C1A CACNG4 CYP17A1 TAF1L MOV10 CMBL FCGR2B STIM1 FAM161A TMEM14C HNRNPA1L2 GBP6 SYNE3 SCAP ZNF22-AS1
LGR4 KDM4A SLC61A1 TMCO4 EIF3H DMC1 MRGPRF ARHGEF26 ST13 SLC28A1 IDE POU2AF2 C2orf68 CATSPERD WSB1 RAB4B LBX2 POTEM OCIAD1 SHANK3 SERTM1 GON7 CCDC69 ST8SIA1 COLEC12
FCN3 CASZ1 ARL8B TMEM62 MYO3B NLGN2 SIGLEC11 ST3GAL4 F5H2M6 CDO1 PRR14 E7ERG0 FSD1L KRT38 TCEA2 MMP21 SOCS7 TSHR GNG5 TIMMDC1 VPS35L WDR45 CCDC32 ITPRIPL2 MSANTD3-TMEFF1
PDE3B RHBDD1 KCNB1 PRPF3 MAP3K9 ZNF423 HPS4 BAMBI SLC25A27 NRDC SLC7A6 ZNF618 MYO16 NLRC5 HDGFL3 ZP1 BSCL2 PTER TMEM242 ALG13 TNFRSF4 LILRB2 IRAK2 PTPRG SELENOK
HOXA9 CDK2AP2 PSMC4 RCSD1 MYO1A RHCG USP45 POLR1A MMP9 H3C11 IL16 POLR1C RIPK2 MAN2C1 BRMS1L FSCB TSC22D4 VASP AOC3 TUBD1 PHGDH ZFTRAF1 ELL2 GSTO2 PRKCB
ORAI1 GNG12 LKAAEAR1 PLEKHM3 DLEU2L CDC27 TNNT1 ATP6V1D TMEM207 ACHE IDH3G KNG1 BBS10 APOLD1 GPR65 PPP1R7 EOGT AURKB UBE2D3 DNA2 TOM1 SCN4B CIMIP2A TESK1 MAOB
RAF1 NIBAN1 DNAJB11 TSSC4 MYH2 DNAJC2 IFITM3 PLPPR3 STARD6 SENP6 MLYCD PSENEN RBM47 CRIM1 THAP10 DEF8 CACNB1 CCDC158 RSKR SMG6 POFUT4 TCAP MST1R NOS3 SRP14
RPN2 JRKL NDUFB9 XKR8 DYRK1A FAM153CP PDHA1 NDRG1 JKAMP RNGTT PRDM1 ZNF766 DRC11 CTSB THSD7B SIRAL1 IPO13 KCNA1 TDRD5 SNRPD1 SNW1 MRPS18B MAP3K3 ZNF674 TNRC6B
WDR41 TBX3 SEC14L6 TP53AIP1 SMC3 DSE PPP2R5C BLK ZNF613 ATP6AP1L KIF2C METAP1 KCNN4 TMED2 FADS6 SERTAD1 CACNG6 FZD10 VMA22 EIF1AX KCNJ12 PPP1R12A ISLR AGO2 FPGS
GFI1 TXLNA RHOXF2B MTREX PFAS LRP1 PTPN11 OMD H2AC13 PORCN KCTD15 XAGE2 PPIL3 ATAD3A SERPINI1 P2RY12 SLC2A6 NPIPA3 XAGE5 OSTM1 PAAF1 CNOT6L STXBP5 FYCO1 CAPRIN1
KCTD9 PSG4 PXDC1 IFIT3 NUSAP1 NEK6 PGPEP1L MAP4K3 REST RBP2 GPC5 SEPTIN5 MPHOSPH9 CHST14 LMX1A SLC35C1 ATP5F1E SH3GLB2 MBD5 SWSAP1 CNTF NLRP10 ETNK2 TYSND1 RNF115
ZNF527 TEX10 NARS2 CTNNA3 PLET1 IREB2 TUBA3E NVL GIT1 PSMA4 CDK5R1 NUAK2 SHOX SPTSSA MKNK1 SPATA3 CD180 PCOLCE2 ENGASE RNASE2 ZNF175 ORC4 ACSS3 RIPOR2 IL18BP
SLC25A17 DTWD2 RBMXL1 GLRX5 NRARP RNF44 EOMES CARINH ZNF233 TOGARAM1 BAP1 PCDH15 IGFBPL1 BAG1 FZD8 CARMIL2 TNNC1 MTMR7 KRR1 SACK1H CCL2 PCDH11X MAGEF1 ZNF577 MIEF1
AMACR STK32C SAV1 HOOK1 CYP1B1 MAPK10 SCAMP4 TSPAN14 DKK4 DPPA2 TLE1 BEGAIN TMEM14A RAB2A GZMA MYO6 KCNE1 PGM1 ZNF658 PNMA8A ZNF584 P2RX1 TSEN34 TNFRSF18 TMEM168
CCNA2 ITSN1 IL6ST EXD3 TMEM39B ERGIC2 ROM1 DIRAS1 GPATCH2L CMTR1 FBXO48 LACTB PMS2 PBLD ST6GALNAC2 STAT5A ZNF480 FGF23 MS4A7 FBN2 DNAJC13 ELMOD3 CCL23 FCER2 CYB5D2
DHRS7B LSM1 AUTS2 ZNF32 LRRC7 DCC PERP ADM ZNF276 TCF25 RICTOR TAMALIN BTBD7 NPHP3 JAGN1 ADAT2 GPRC5B CSTA IL18RAP TACSTD2 WDR5B TAC4 HBA1 MOAP1 ZNF474
MPV17 ELL FAM107B DCAF12 NKX6-3 HOMER1 SYBU USP6NL FBXL13 TP53I3 AMDHD1 PHB1 PALB2 ABCA9 PILRA ACSL5 SYNDIG1 SLC25A24 ZBTB7A PDCD6 FAM120AOS BCL6 TRPV6 ENPP1 TERF1
RCC1L DPP7 REX1BD VPS26B NLRP3 TECR MS4A4E LIMS2 SAFB2 GRK5 BRAP NDNF HELZ IL1RAPL1 MARF1 DENND1A POGK PASK IQCH BPIFA1 GIMAP7 ZNF544 MLPH KIF23 KRT34
ATP13A1 PPP1CA PPP1R10 MALSU1 ANTKMT SPATA12 TMPRSS4 RGN FTL SNX15 GRK2 PALM2AKAP2 SLC4A11 SLC66A2 ATP9A FLVCR1 RDM1 SLC37A1 KAT2B ASB10 TET3 SESN3 RBM38 CLPSL2 GALC
PFKFB3 PDE8B HSPD1 AHNAK ARF4 HDAC3 TMEM165 FAM89B EIF4A3 H1-1 LXN SET MANBAL PIGW CTBS RILP OTOL1 GABRA2 GRAMD1B ZNF354C ENTPD6 MTA1 IL9R C11orf65 STRA13
ZNF573 TERF2 GSTA2 GDPD5 NUCB2 STK16 CDC20B UBALD2 KLHL4 SMN1 RNF122 HIBADH VAMP2 ARHGAP30 KLK11 SPA17 SPATA4 LATS1 FOXD4L3 POP4 CSTB ANKFY1 ZNF286A KANK4 RASGEF1B
POMP GIGYF1 SSX2IP NPNT C12orf57 NLGN1 LYZ PARM1 JPH1 EDDM3A C1orf54 KSR2 ALDH1L1 SLC5A9 PSMB10 FAHD1 MYH3 UBLCP1 NPVF ARSB COL4A4 RASL12 PPWD1 SQSTM1 SPRYD7
DNMT3B SUSD1 SLC39A10 DDX54 CCDC117 MACC1 PEG3 B9D1 NOX4 DRICH1 FAM177B APPL1 SLC43A1 ARL5B CYP2A7 PRAME E2F2 ARHGDIB OSR2 DRD1 CA13 GPR107 PIGF ST3GAL3 ZSWIM1
MPEG1 COX20 BHMT2 SUB1 C1QL2 MBD3L1 OR51E1 CEP89 ST7L GCC1 OLFM2 PHKG2 EGR3 WFDC5 ADAM30 ZBED10P FADS2 OBSL1 AARS1 GAS6 EDF1 DCAF13 FBN3 CCR10 NCKAP5
RALGDS ANKRD54 LZTS2 COL8A1 PCSK6 KAT8 KLLN TFCP2 FOLR1 CPLANE2 OR13C3 INVS ZNF534 ABCC6 DMTF1 ZNF649 REEP3 DENND4C PTTG1 CMKLR1 DACT3 SENP1 SPAG17 ANXA8 GNG10
ZNF117 METTL6 INE1 NUP35 MED26 ROGDI WDR86 GTF2IRD2B LRRC18 ARHGEF3 IGSF5 CADPS SDCBP2 LYZL4 MRPS21 DDX43 FBXL22 IMMP2L CLRN3 ANKRD13D SPN EMC10 PGK2 RIBC1 NAA16
MFRP RAMP2 MAFG FAT1 TAS1R1 LOC729974 HSBP1L1 NAA35 UBE2N BTF3L4 CPLX1 EXOC1 ATP2A2 EEF1E1 MESD PRDM4 HAUS3 COMT RNF181 PDLIM4 SHC1 DNAAF1 PPP3R1 APOA1 C2orf81
SPATA33 RNF215 GPR39 SGO2 NOP53 SLC23A1 HDHD5 METRNL DHRSX PITPNM1 ARNT2 PDE6D TOP1MT EPB41L2 VSIG4 CD7 PRR16 TCTN1 NTMT1 GNGT2 MAPK9 TLR8 DAND5 PPAT RPLP0
FAM219A HEXIM2 CDH7 CCDC18 PAQR6 ECHDC1 MS4A2 H4C1 DMD HBS1L COL9A2 PDE4C DOT1L MEAF6 NIPAL1 SUPV3L1 RNF111 ARHGAP35 MATCAP2 SERPINI2 GARIN2 ZYX PLD1 UNC93A H4C13
BRINP1 LINC03042 KRT73 CIPC H2BC10 TMEM140 RLF CFAP161 TMED5 RHOG MRPL12 GINS4 RTP4 UBE2NL PIGP KRT81 ZNRF2 COL25A1 CACNB3 CC2D2A TFDP1 HSPA1B ST8SIA4 TYRP1 GLRX2
SPATA25 IPO11 ATXN2L ATP1B2 GPX3 ZNF436 ANKRD46 PLA2G6 PRSS23 RSPH10B HSD17B14 IGHV3OR16-10 NECAB3 THNSL2 CEP152 ANGPTL1 STRAP RPP30 TMC5 SYT6 YS003 ALDH16A1 PTBP3 BIRC5 ZNF106
EPN1 ZNRF1 IRAG1 FAM171B MATR3 NR2F1 ITPRID1 CNNM1 ZNF732 IL6R PON3 KHDRBS3 KIF1C MYRF LILRB4 AKAP8 TRIM65 S100A16 CKAP2 IER5 GPR78 KRTAP15-1 C1orf35 TREM1 GOLGA6C
SLX9 JPH4 DPP6 MYOCD PDCD2 ZRSR2 DDIAS URB2 MYL11 GPM6A USP31 EPAS1 SH3BP4 ZNF691 SLC41A1 IRX1 BNIP3L TMC8 NSUN2 DCPH1 MICU1 MAP4K5 SPNS2 CTDSP1 CES5A
ENTPD3 LTK RNF121 FAM194C ATP13A3 LIN7B PDGFC STARD9 C12orf42 TNNI3 FAM167A TMEM248 AMFR CISD3 IFT74 TINAG SETD6 CCDC121 IGLON5 CCDC50 PPP4R1L CDK5RAP3 LGI2 EMC8 ACP5
STK36 SLC71A2 HIPK2 S100A1 ITPR2 MYCN SFXN1 ART1 MZT2B ACOT13 HTATSF1 COL12A1 ZDHHC1 MS4A6A MCM8 CLEC3B TIMCC IFT70A PRKAA1 TBX1 ETV7 TRIAP1 RRM2B KIFC3 GPR50
C1QTNF9 SPPL3 GALNT1 FAT2 CDH26 TMEM106A LRRC75A ADH7 FBXL12 CDC50B CFHR1 NCOA2 DDX39A PLK1 CDK5RAP2 PRDM5 GFPT1 APOL6 PLCXD2 CCDC77 TMEM69 ZC3HAV1 ATP5MC2 MTMR6 MRPL10
LDOC1 CLDN12 JUND MT1M ANAPC10 PLXNB3 ATP5PO KCTD18 DUSP23 KCNQ4 MBD2 TTLL7 DNAJB6 HEY2 ABHD13 ZNF788P MUSK SYT9 CALM1 IKBKG ANO3 CYP51A1 RCHY1 ACIN1 PLAC8
TEX9 CEBPG CH25H UQCR11 MMP23B PARL METTL21A NTS MRPL52 COX17 CLCN1 PTEN CFAP144 LAGE3 MYOD1 KLF7 DNMT3L CEP83 AP2B1 CCDC178 ATXN2 AL603926 SLC30A9 RAB4BP ZDHHC24
XYLT1 TBC1D15 FKSG49 NUBP2 CRTAC1 MED8 PRPF4 CDH8 AXIN2 DHRS1 NECAP1 DCUN1D1 SLC5A11 TYW1 SCRN3 RGS2 NUPR1 TPSAB1 EFCAB12 ATP11B NRP1 STAP2 DDX39B EN1 ARHGAP11A
GNAO1 DHCR24 POMT2 CSPG5 AFF4 S100PBP STUB1 RIMS2 GSDMD PROSER1 AIDA LHCGR KIFAP3 ATRX DLG2 CENPM PFKL ENY2 CEP20 SNX27 RNF168 FAABTP FSIP2 ASB4 TTLL4
GNAI2 LMO4 TBCB FOXJ1 PSMD9 LRBA SUV39H1 C5orf24 APBA2 TRIM69 TRAK1 CEACAM8 UQCC3 IGSF21 TMX1 RNF144A BSX CD36 CASP5 BCHE GLI3 CASP3 CNKSR2 SUPT6H MT-ND2
GMEB1 CLEC16A LPCAT4 YTHDF2 APOL4 SGO1 SPTLC2 CDON TRIM24 ARC HMGN5 IDH3B AP2A2 ANAPC11 ENAH PJVK TRAF3IP2 B3GNT1 TM4SF5 NEK1 USF2 NUDT14 AZIN1 SERINC4 NPC2
MAF1 PHKA1 DYNC2I1 DRAM2 ZNF491 PEX13 BCL6B FOSL1 TEF NPSR1 MAP1LC3C NTF3 GSN KDM2B ABCD1 XPC LTF ARPC1A HNRNPAB ZNF280D VRK2 DARS2 PUM2 NEK8 TLE3
SEL1L FGF4 NOC2L MPRIP LRRC8E ATP4A CCNJL CLEC11A RPS4Y1 BNC2 LRRC47 MGST2 C1orf226 MMAA METTL15 CDIN1 SATB2 CLSTN3 D3DNK7 HSPA8 TOE1 NXPE1 TAGAP SLC22A9 PRM2
NDST1 NPY2R SMC6 ERG28 TBCD EEF1A2 MYO3A BCLAF1 PLEKHA1 SUZ12 MRPL4 MRPS26 ATP23 SGPP1 PHTF1 NKX2-3 BHLHA9 HSPA1A RTN4IP1 ARMH1 CISD1 POLR1G NME8 DRAXIN ARHGAP12
NEDD1 ILKAP CLDN7 HSPB3 SLC19A2 COMMD3 CCDC90B GABRA4 ZFAND4 ALAS2 SLC5A1 CERT1 RSPO4 GFOD1 OSR1 CLN8 H4C5 PRMT2 GSTT2 RAB37 TTLL9 ABCC9 ZDHHC5 ARHGEF5 FAM178B
TEAD2 ZBTB18 WEE2 LRRC4C KIAA1328 ZHX3 KRT24 EIF2A FYN TBC1D8 ABHD8 AARS2 SH3TC1 SIGLEC1 GCHFR VPS53 CHD1 EXD1 ZFP62 ITGB7 TMEM215 CXorf58 OBSCN-AS1 ZNF709P C22orf15
CDKL5 EPB41L1 DIPK2A VNN2 SLA RIBC2 HSPA12B FHL5 DNAJC24 KRT77 DUSP1 TRMT11 KAZALD1 CCDC112 APOA4 IFT122 GGT6 MTCL3 RPL23A PLEK TARBP1 EVX1 CYB561D2 SPATA17 AGO3
GPR18 SPTBN2 PAGR1 TMEM138 VASN PCBP1 CD226 PFKM MRPS2 TGS1 NEMP2 PPL ZNF707 NDN CATSPERB JAZF1 SAA4 CAMP LRRC4 CCL13 SRPK1 RPL9 KLHL40 RRAD GJD3
FRS2 ZCRB1 Q8NGM6 ZMYM3 ZNF311 SIGLEC5 TSPAN13 VEZF1 MORF4L2 TRIM17 FKBP1A ARHGAP23 ZNF688 MORC3 PRC1 DDX31 CCHCR1 STS ENOPH1 MX1 ZKSCAN1 NMNAT2 PLEKHB1 ZNF711 MAP1LC3B
KDR ZNF623 ACAP3 HMGN3 ZNF747 STING1 HMBS SLC35F1 RTN1 NUP210L DENND6B CFAP141 FGL1 ADAM2 FIGNL1 PLEKHM2 RASSF1 KLRD1 RETSAT TK2 SETD1B ACAD11 MTMR12 CCDC42 ZNF219
SLC12A3 PPP2R3A SEC61B MYH7 RAD51B SYTL3 PPP1R1B PRMT2IP MYO1F DDX28 SAMD5 HUNK CRACDL ASPM SAP25 OGA HJV DMRT1 DIP2C-AS1 SYT12 BRWD1 TWF1 FOLR3 SLC25A20 IGFLR1
ELF1 PCBD2 GPR21 TFAP4 TCAF2 HASPIN DBNDD1 UBASH3B MANSC4 POLR2I EPSTI1 ADH4 PSMB8 SPOCD1 DEFB114 FAM131B ALG10B ZNF699 MRNIP SCRN2 ZNF154 ZNF284 NAA38 KAT7 PYCR2
NDUFAF8 PRB4 SH3BGRL3 DDX19B IL10RB STAP1 GTF3C2 SGK1 MRPS25 IFI35 SSTR1 GLOD5 PAQR9 DGKH HHIPL2 MEGF9 PLD2 FREM1 VWA3A AKT3 ZNF20 PTCD1 SLC25A26 HEATR3 MTCH2
ZNF804A CHAMP1 ESYT2 EIF5A HLA-B CARS2 NDUFS6 C9JKK2 AP3S2 EXOSC1 DLX5 SLC7A6OS USF1 FAM229B UBE4B KRTAP9-2 TEKT4 POLH RNF207 SHISA3 ROCK1 RALY NAMPTP1 GALNT12 RAB5A
KIAA0319 TMEM132D H3BQZ7 PRR13 FRAS1 KIAA0753 ADRM1 HLA-F THOC2 NUTM2F ALG14 ATRIP TDRD15 CDKN2C TBXT MPPED1 BLZF1 PKDREJ ABHD10 Q9P1D0 ACTL6A RASIP1 KIF25 LSM5 P2RX5
ZNF404 PTPRJ ZSCAN4 ODAD2 TMBIM1 COX5B KLHDC8A GMPR APOD CLCN4 DAB2 CTIF NPTX2 LONP2 GJB2 SEPTIN9 ARHGEF9 UNC5D SEMA3C KRTAP20-3 SEC16B SDHAF2 ERBB3 KRT10-AS1 E7EP86
SCN1B AOC2 SRL CTSA EBAG9 GABPB1 LTC4S RGPD3 GPR161 CLCN5 MYEOV NLRX1 ARID1B CSTF2T DNAJC5B HPS6 KLF14 DPM3 PSAPL1 TSPOAP1 PIERCE1 SLC20A2 FARP2 RASGRP4 ADAMTS15
PARP6 BCLAF3 TTC39B TRPC4AP PFN3 ITLN2 EVA1B PDCD11 OXSM SAE1 FAM76A WDR59 NRM IDUA PHOSPHO2 TIMM17A CHRD UGGT1 FANCI SLC44A1 CCDC146 GABRP NUP42 CETN1 CNTNAP1
IL40 LHPP HINT2 APEH CNGA2 OTUD7B SLMAP GMFG ARSK ADCK2 ETS1 SEMA3G GAPDH HCCS SIK2 NOC4L C9J9V8 INSYN2B CD82 SPMIP4 TMEM196 FREM2 TCHH EDNRB PLIN5
ZXDA AVPR2 ZNF76 COX6A1 LMAN1 GLOD4 AGA RBPMS2 C10orf120 CST5 ZNF449 KIAA1191 C1QTNF3 AGGF1 Q9P1L5 PLBD2 MDC1 GLMP UTP20 PSG3 JAKMIP1 CTTNBP2 BAG3 POGLUT3 ARHGAP20
MMP8 RNF34 KCNE4 PLA2R1 LANCL1 PWWP2B TMOD4 STAT3 CRISP3 TIE1 SLC6A15 NIPSNAP2 SLC39A14 RHEX STEAP2 CCNB1IP1 SH3D19 CX3CR1 NDUFS7 RPA1 PNKD ASF1A KLHL35 NKAPD1 CDK17
GPLD1 ILK ECPAS ELF4 RNF208 GNAS SKAP1 ROS1 MICOS10 TLCD1 LAMA5 AURKC PTPN13 CACNB2 ZNF837 ZNF490 SEMA7A DUSP13B ZBED3 MIEN1 SCML1 DBR1 HAVCR2 BAIAP2 GCC2
CBR3 BRAF SCGB3A2 CTRL WASHC2A ABI2 FCN2 ZBTB20 PKD1L1-AS1 SMPD4 GPATCH8 PLD4 FBL NPEPL1 EXOC3L1 RNF126 PPP1R15A RPL11 CYP2S1 CAPN7 FEM1A MRPS31 RBAK MMP2 THSD1
ZNG1E LOC100288332 APCDD1 ATE1 RAB13 CWH43 CDH5 DSCR4 GSPT2 ZNF568 STAU2 CFHR2 LRRC17 RTP5 PCYOX1 KPLCE FABP3 SERHL2 KBTBD2 TYK2 HEATR5A GOLGA6L9 PAFAH1B1 ACYP2 ABHD16A
RPL39L ACTL9 RNF113B ERVFRD-1 FLT1 UBC VPS4B LRP11 CHD8 MRPS17 DDX52 NUDCD1 PDE1C CHKA PTPRCAP NAALAD2 C8orf76 SNRPD2 PLPBP DEDD ADCY2 POTEB KLF15 BCL11A RARS1
USP4 OR4N2 WDR49 ARHGAP25 NPHP4 ZSCAN16 CREB3L4 MFSD6 TXNRD2 ARGLU1 ADHFE1 COX6A1P2 LZTR1 GOLT1A TMEM88 ZFR RAB22A KRT33B GNAI3 PIK3CA NPFF LCN2 TMED6 APOBEC3D MPZL3
SLC3A1 NFKBIA NOL3 LINC02693 MAPK11 TESC NKPD1 TAF2 DEFB116 DOCK1 PTK2 LECT2 KRT23 ITGA2B CT83 PPM1F CCDC24 SNAP29 CHMP5 UBP1 FADS3 PCBP2 MPND TLR4 JADE1
RFT1 INKA2 CRACR2A FBXO5 CNOT3 THOC7 EIF2AK4 FICD WFDC1 SLITRK3 GAR1 XPO6 ACTR2 STMN3 MUC5B TMEM42 FAN1 XBP1 TANC1 TCEAL3 SLC35F6 COL3A1 ARFGAP2 ZMYND15 H2AC14
H7BYB4 AGTR2 CHEK1 GTPBP8 MRPL23 CA6 P2RY2 SH2B1 CCDC9 MAMDC2 MAP3K20 MLKL SNHG16 CFAP92 HUWE1 PGLYRP4 CDH12 RIC8A SRSF4 SUGCT LPIN2 CALB2 ACTRT1 TMCO6 DNAH12
TUBA3D CAMSAP3 ACKR2 GRM5 NECAB1 DEPTOR CCDC175 OR52B6 CSNK1A1L ATIC GK5 ADPGK IFNB1 ALYREF SLC25A31 CLEC1A AHI1 BPIFB6 ARFIP2 ZNF479 CNPY1 SKP2 LANCL2 GGA3 DLGAP5
GTF2H4 ASCC1 DRC7 MAN2A2 TNFRSF8 SNCA SHKBP1 TREM2 MRPL27 IQCC SDC1 TMPRSS2 LOC100130015 DNAJC4 SNX33 DUOXA1 MSANTD2 LRATD1 TBR1 CNTLN RUNDC3B ALG1L1P TBCEL MDP1 MSANTD4
ZC3H12D HPD LCN8 DUOXA2 FMNL2 FOXD4 TMPRSS12 VILL C5orf22 TENT5C TSPAN17 TMC6 OLFM4 HSH2D VWDE GPR4 BEST1 ZNF37A ZNF446 NEURL2 GALE SPAG4 LTBR NDUFA12 MT1H
RNF6 UBE2E3 PKD2 PLPP7 ZNF624 SH2D3C IL21R ALOX5AP CCL15-CCL14 ALG3 RARB TARBP2 PIH1D1 CMPK1 BIRC7 JPT1 PIK3C2A MT-ND5 OR51T1 PLA2G2A MLXIP LDLRAD3 ADRA2C LRTM1 DSC2
S100Z ZNF333 GPX2 DEXI PUS3 MTX3 TIGD4 SPCS1 ECHDC2 CCDC85C HS2ST1 SENP8 EPS15L1 UGT1A4 SPAG1 TAC1 LINC02691 MAPK1IP1L MITD1 CCDC40 SRPRB SNAPC3 AHDC1 ENOSF1 AXIN1
METAP1D TMEM94 NPTXR TTC7B KRTAP4-7 SOCS4 C5 RERGL MED21 MAPK1 NIPSNAP3A TRH SOD2 LRRIQ3 UBFD1 AKR1B15 YTHDC2 ZNF83 STRA8 SDF2L1 ISM2 HTR2B PIH1D2 DPY19L4 COP1
RC3H1 CSNK1A1 CACNA1C SCAND3 DLL4 ICOSLG NDUFB5 SPRED1 LIME1 CDHR3 TGFBR1 C1QTNF6 ACVR2B NOL11 SAGE1 CCDC142 ZNF644 ASAP2 RAP1GAP2 MCEMP1 SLC66A1LP C22orf39 AGTRAP POM121 TRIM22
TOMM7 ZNHIT6 TMPRSS7 FAM76B RNASEL ZNF730 KANSL3 DCLK2 NLRP1 RP1-241P17 SRP19 ANKRD13C HAUS2 CBX7 UBQLN4 PFKFB1 POM121L2 PAWR CRP CHTF18 CHST5 SLC52A2 FANCM CCDC180 MBLAC2
NR2F6 NR5A2 ABCG8 BIN1 KIF18B AUH ZNF551 MGMT RPL36A OR6P1 SEMA3A BCORL1 TUT1 TAS2R42 STARD10 CLTRN NKAP SLC38A7 WRNIP1 ZSWIM2 RPP40 CAMTA2 SULT1C3 CRIP3 CFAP46
CCDC125 EML2 RPL36AL C6orf163 TRIM33 TSTD2 PRKRIP1 RNF167 MPP7 PSMA8 ITGB6 LTB SEC63 PRG4 PARG JSRP1 CDC42 SLC25A30 ZNF821 TMEM128 DSP UCP2 COL9A3 RNF130 CD52
UNC119 KCNJ13 SLC4A5 TEDC2 OLFML3 YWHAB FKBP4 GPN1 Q5VXX5 PGGT1B ABCD3 MCMBP SERTAD4 PDGFD FMN1 DEGS1 SLFN5 CLPTM1 COLEC11 ZNF416 IFI16 S100B POLR2J PDZRN3 AGR3
QARS WAS C6orf52 TRA2B VTCN1 L3MBTL4 RAB19 ERAL1 POLR3H HELLS CAMK2N2 CYP2J2 EIF3A PDE4B APOC1 MAP2K6 SLC22A25 UBE2T ZNF226 HIF3A PRRG4 CCM2 FBXO27 DOHH TRIM35
CDHR4 GAN ADIPOR1 ARL4D TRIM23 H4C7 OSER1 SLC6A5 MCC XCL2 CCDC150 INPP5F DEFA3 TUBGCP5 WAPL SLFN13 NF1 RHEBL1 IL2RB ISX SNRPD3 LRIF1 SPDYE2 RBP4 CETP
TMEM132E-DT NAP1L2 SIK1 CDK2 SLCO2A1 LINC02902 GBP3 HEYL PKD1 GABARAPL2 BORCS5 DDI1 TUBA1B IFITM5 EFR3B OAZ1 LTBP3 ARAF MAGEB1 FRMD1 EBF2 PIGU TAT PAFAH1B3 CSF3R
CCNL1 FLT3 CEP162 SLC25A14 MGAT5B ZBTB5 ABAT NOTO RAB11A LMAN1L RBMX2 Q6ZVU4 SLC39A11 EFR3A VPS37C GRN PRCP EMP1 OR56B1 EWSR1 B3GAT1 NEB UPF3B CREG1 STXBP6
GPR45 SYT2 CUL7 ASPA SERP1 CDKAL1 EPN2 ATP1A1 RAPGEF5 TTC31 FYRD1 FBLIM1 USP30 ZNF335 DCTN6 HGFAC SLC26A11 CHAT ARMC7 PLA2G4A IRF6 CPAMD8 CISD2 EPHA4 SERPINA4
CSNK2B SCAI PRRX1 MAP3K19 DDTL LOC728763 MUCL3 MRGPRG ARHGEF10 TMEM260 ZNF266 HTR2C OR10AD1 KLB SPEF2 C5orf52 C11orf58 PIGZ RAI14 GPBP1 TCIRG1 URB1 ZNF41 CD48 PSAT1
RBM4B PRSS53 FAM149A VPS39 PPP2R5A GRID1 IPO5 CLEC4C LOC151174 SPAG6 FOXP3 PROZ LAS1L VENTX LMOD3 OR2T11 PSMB6 RPL10A PPM1H EHD3 NKD2 RGS9 SLC75A1 ENPP2 DERL1
NFIA TNFSF15 NBAS C9orf57 ANKRD23 NFIB SERPINA1 POLR3E ATG9A LTBP2 CCL17 SMIM15 RGS1 MPI ARHGAP15 FBXO38 YIPF6 CYTH4 GPATCH2 ODAD3 TTC32 NIPA1 IFNGR2 MRPL47 OXER1
LENG9 CHST10 MYD88 CRY2 ATG16L1 NKX1-1 ECE1 PITPNM3 REPIN1 VPS33A PKN3 PRR14L LDAH KM-PA-2 FAM78A DOCK8 COPRS ECH1 NDUFA13 RBP7 TMEM192 GCKR AHNAK2 NPAS3 ODAM
GPR135 HDIP1 ATL3 HOXB2 CCNYL1 MSL1 FAM220A CXXC1 CA7 RGS13 GYS1 HOXA5 UQCC6 ATP1A1-AS1 GGH CTH SIRPA DUS3L AQP8 SKIC3 SUOX DTNA LRRC25 CPNE7 CRYBB2
OTOGL LYPD2 FSCN1 AREG PSMD13 DPYSL4 KLC3 ILF3 GJA5 SCAF1 GOLGA7 ANKRD42 P3H2 PXMP4 TM2D2 COG6 GRAP2 RNF20 TMEM234 OTUD5 HNRNPA1 EMB DSN1 FAM180A FANCE
H2BC4 RAB12 RAP1GDS1 CDSN ATP10D GPRIN3 RBBP4 QRFPR PCMTD2 RPS26 GRINA LRRIQ1 RASGRF1 MCUR1 RASGRP3 CFAP97 BFSP1 MORN2 APOL2 TCEAL6 CTAGE8 CPEB4 QTRT1 STK26 CHMP3
ZNF607 HELQ C1orf185 MCHR1 CACUL1 MRPL37 DDHD2 GMNN GPANK1 EFHD2 RPS3A THNSL1 BTBD6 TYW2 SFRP4 NAPSA LAIR2 BBX ACSL1 KICS2 SRRM3 SOX9 CDH4 FUOM SLC25A12
GJA4 MEFV SULT1A4 CDNF FBXO28 MAGED1 LAPTM4A CENPK CRH NFKBIB GLT6D1 NDP DBF4 WDR17 QNG1 RGS7 KCTD6 GCNA PRPF18 PWP1 VPS25 MRPS10 RAB3A KCNH3 ATP6V1A
CCDC167 RSRP1 RPL26L1 MOCS2 TMEM190 ZNF652 SLC2A9 EMCN YPEL4 HSF2BP RGS5 IFT140 DDX3X SGPL1 MACROH2A1 ZC3H4 FBXO16 CAMK1 EFCAB13 PACS2 EHHADH PALLD FAM221A ZNF33B H1-5
LEPROT SNX7 ACSM2B PALM3 EYA1 MFNG FCRL3 TIMM44 VCAN IFT38 COPZ2 PGLYRP1 AP1G1 ZSCAN22 KMT5B PTDSS2 CNTFR SACM1L PRR15 C7orf57 FLII USB1 MARS1 FDX1 RAD52
FH MARCHF3 SLC36A4 NLK FPR3 ASNSD1 SUDS3 CSRNP1 PTPN14 WIZ CYLD NDUFA10 HACD2 LSM2 NLRP7 EDA2R PHYHIP FBXW8 NUP188 EIF1 PDE5A SCO1 RYR1 LAD1 EEF1B2
ZNFX1 RCAN1 EXOSC2 RAB5B MGME1 CMTM6 HYKK PSD4 VPS41 HIGD2A ZDHHC11 DACT1 F2R BBLN SLC52A3 TNFSF12 CABP7 SPATA13 PDE7B STAMBP SPTA1 SMG5 SLC6A3 PLEKHA7 PKHD1
TERF2IP CLXN POLE3 EPB41L3 CEP192 ABCA10 GCSH MIIP CRADD SMTN ZBED8 TSNARE1 ACYP1 POGZ DUS2 MYOG PLK2 SRRM1 CRIPAK FAXDC2 SLC10A4 NHSL1 KLHDC1 TENT4B RUSC1
AJUBA TIMM13 FAM131A USP20 UBE2V1 MACO1 TBPL1 CAPSL APEX2 MPDU1 IRF2 RUNX1 NDOR1 CCDC88C CFAP206 ZMYM5 PRSS48 CCNB2 THBS2 SLC29A2 PXMP2 SLC17A8 HOPX VAPA CEP43
USP5 COMP NANOS3 MCM9 TMEM141 CALCOCO2 LRRC61 JAK2 FAT4 PRELID2 CARD6 B3GNT7 DRC4 BST1 CATSPERQ ZMYND11 AIMP1 STAT6 PALM BCR RET CLIP3 GFRA2 MLLT10 PPP6R1
HLA-DMA TRPC5 HDGFL2 TMEM131 CEBPE MAP6D1 MNMIP1 METTL23 BRD7 CDC42EP1 SLC30A2 INTS13 GATD1 RPS15 ST18 TOMM40L C17orf75 KNOP1 H3C10 VCAM1 PPP1R13L ZNF561 UNC5CL GMNC ZNF785
RNASE3 SLCO2B1 VWA3B STMN4 RECQL FCRLB DIPK1B LOXL1 POLR2J3 CDHR1 PLPP1 H3-3B CCND3 CPVL FBXW2 TTC13 RS1 SLC35D1 GADD45A CLMN SHPRH NXF5 TPGS2 PLAAT2 BCL2
PAMR1 HBE1 PABPC5 TOR3A ZDHHC17 SLC20A1 LNP1 NOMO2 UGCG PRKAB2 SLAIN1 AMY2A RPP25 NDUFS3 ABCA1 KCTD4 NIM1K DEFB119 RTN4 TRAK2 MERTK CEP70 CPNE6 GALNT2 U2AF1L4
ITGA10 TRIM7 UBE3D POLE2 NHP2 RPL34 HSPB1 ABHD12B MNDA KRCC1 TGFBR3 NACAD INIP SOX2 IL23R DAPK2 GEMIN8 NCF2 PHLDA1 METTL27 KCNMB3 PHRF1 NFS1 MANBA DDOST
JAG1 SULT1C4 VIRMA TMT1A ELAPOR1 MYH6 AQR RALGAPA1 UQCC2 XPR1 ZBTB49 GDF10 GDPD3 DQX1 NDUFAF4 PHETA1 TGM7 COPS4 SPAG16 RAB6B IKZF4 RUNDC1 KRT20 CIZ1 AKAP17A
SHISA2 CCDC30 PURB SUGP1 GDAP2 ERGIC1 TMEM68 ELAVL1 LONRF1 LRRC34 NEDD8 PAQR8 AGXT2 C18orf54 MUC4 JAM3 TM9SF2 ERICH3 FBXO45 PRP4K EPC2 PANX1 GPR153 INA SDR9C7
ZNF438 APAF1 LDLRAD1 PHAX PPARGC1A CSNK1G3 ZNF195 GOLGA8B HOXA6 CEACAM21 KIF1B CALHM2 ATAD2 MS4A10 DNTTIP2 SMCR8 THAP6 NDUFB3 RINL RFESD SULT1E1 RGL3 PDIA6 HSP90B1 NT5C
ZMYND12 MTUS1 CARD9 ZAR1L VAPB RHBDD3 XG B4GALT2 EIF4A1 RRP8 HAP1 B3GNT9 HSP90AA1 CHAC2 SCOC PRKAR2A SPATA7 VPS13A LPA ZNF589 RAB11FIP4 GPR34 TBL3 FFAR3 TENT2
GRP TMEM121 OSBPL6 SH2D1A ZNF576 SLC7A2 PACS1 COL14A1 IFITM2 ZNF764 HSPB2 CARF DHX57 OS9 MTMR1 WSCD2 ASB9 HCAR2 SLC22A17 PCSK2 A-575C2 C19orf44 NKX3-2 CD164L2 CCS
KLK13 TAF13 C1orf159 GMFB IL20 PWWP3B OR10D3 SEC14L4 SCFD2 AL137798 CCDC134 WWOX IL2RA RAD51D ZSWIM6 PGD UBR2 MAPK13 KIF5C MID2 INSL5 S100P PCDHB2 SLC39A7 TMEM222
CXCL8 RFTN1 GNPTAB MAP3K12 VCP PEX11B NT5DC4 C4orf46 ELL3 CFAP47 GRIK2 TMIGD1 RPL8 ILRUN IFT172 FOXJ3 THEM4 SCNN1A CLEC12A PDLIM7 INTS14 HECTD2 TMEM86A RDH10 STC2
AFMID NDST4 GRAMD4 FCGR3A FRG2C ESPNL SFT2D1 CDKN1B UBXN1 SLC35D2 SYCP2L CTSE BAG4 MIS12 SDHAF4 CCL19 GHITM TRAPPC6A SLC25A22 D6RB28 LRRC37A2 NDUFA2 LTBP1 SPDYA DECR2
USP14 RBL2 DAZ4 JMJD6 TSPYL1 SLC27A5 ZMIZ2 PCSK4 GAD2 DVL2 ZNF133 OMA1 ALKBH7 ACAD10 BDKRB2 CCDC74A ZNF420 ORC3 E9PAM4 CRLF1 TUBA1A RCN3 GPR31 CD2BP2 POLQ
CCPG1 DYNLT3 POFUT1 LIN52 PSMF1 RHCE AGBL3 DSC1 ATP6V1F GINS1 ANKRD1 TLN2 CNKSR3 FAM169BP TPD52L2 PCNX2 PLXNB1 CMTM2 COL6A6 PFN4 VCPIP1 HIP1R ITGB1BP1 GP1BB C3
SLC41A3 ANK3 PGM2L1 SNX32 COQ5 KIF11 CYB561D1 HEBP2 LDLRAP1 MYL1 ADAM28 DUOX1 MUS81 DOK4 ABLIM1 PCED1A FKBP2 MVD GTPBP4 SEPTIN12 ZNF197 HNRNPH3 LYLDT1 ELFN2 STK33
PRSS42P MIMS1 TULP2 FITM1 TMF1 MED15 ARHGAP18 NDUFA3 TNFRSF10B THBS3 ATP1A2 EIF2AK1 HTRA1 OR4M1 ARMH3 FLVCR2 DMRT2 SH3TC2 TXNDC17 BLTP2 LRRFIP1 PIGA MOS MYSM1 MEGF8
ZNF763 METTL13 PPM1B DMRTA1 TMEM102 ANHX YY1 CBLL2 TSR1 SUGP2 GAMT ACOT1 AKAP9 ZNF134 LRRC73 PSMD14 SF3A1 KATNA1 ADI1 OR7C2 DALRD3 SRPX GSTA3 SIL1 EBF4
ARPC5L LAPTM5 TMEM71 LRRN1 DDX23 SLC30A4 CFAP95 PALS2 VDR CYP20A1 SCLT1 C1QA RGS6 ITPRIPL1 ZNF92 VPREB3 PRKAG1 SPIN2A ATP5F1D SCYL3 ECM2 PER3 CKAP5 TRIML2 VSTM1
PRR5L FAAP100 CCNB1 PITPNA SELENOO LZTS1 LGR6 PTPRZ1 TMEFF2 GDF3 TSPAN4 NAT1 TRIML1 HLA-DQA2 PNLIPRP3 LATS2 PTP4A3 BAG6 MAGT1 CBX2 ARSJ TOPBP1 KRABD2 CADM3 REN
TRAPPC3 RBM34 TRIM28 APOE AGT SYDE1 DNAJB9 TMEM130 DPF2 CCDC154 GPS1 ING3 SRSF1 PPP2R3C SRR SRMS PM20D2 SAT2 SERBP1 CCT4 REXO4 ANTXR2 KCTD7 CFAP20DC SEPHS1
HACD4 CEACAM1 LAMA2 LRFN1 TUBB6 ACP3 APOH ARHGAP26 CAPS MRPL46 MAK16 GCH1 ICMT LRCH3 IBTK LUM PDLIM1 ZNF320 PTBP2 CAGE1 PEAK3 IGF2BP2-AS1 ASCL4 GP6 KRT15
NARF TCF21 CT47A2 MCM2 PNKP GIGYF2 BTN2A1 HDAC7 CCT2 CDH19 NEURL1B ADTRP RYR3 PCSK1N SLC10A1 CHRM1 NACA PRELID1 ITGAV PCLAF ELMO1 CEP44 TMPRSS5 KIF27 MYNN
INCA1 FLRT1 MAP4K1 HHLA1 STAT4 SRGAP3 RASAL1 SPATS2L FAF2 YKT6 KRT74 DYNLT5 SPIC SMYD5 KIF4A PAPOLA CDK15 SLC4A1 OR10Z1 UTP25 ZSCAN29 DDX4 RAB8B SERF2 CDC42EP2
PQBP1 PRG3 TLCD3A LYAR SLC22A3 LGALS4 RNF170 KRT37 ARSL MUTYH COL24A1 FASTK VPS50 ARF5 RPL12 MRPL13 CRIP2 INTS2 TAB1 LGALSL LARGE1 APLN ZFAND2B CRNKL1 UNC93B1
TEX47 EEF2 SPATC1L RAB20 ZNF180 SEC23B EIF4ENIF1 UPK3B APOBR BACE2 ATP6V0D1 TRPV4 PSME1 CLIC1 CTSW NATD1 ATF6B MPG FAM181B Q9NXN1 SCRN1 AREL1 RGMB ITGB2 PKN1
KARS1 MIPEP EEIG2 C19orf48P EMP2 GPI PA2G4 ERCC3 BZW1 PRKCD SAMD11 PPRC1 ATRN OGFOD3 TECPR2 ADRB2 UBXN4 TNPO1 EXOC2 PNPLA6 ZFHX4 CEBPZOS LILRA6 TMEM127 KXD1
MYRIP NALCN GPD1 ARSI DIAPH1 LCN12 PPIB SBK2 DLGAP2 ZNF536 MYO19 ZFAND1 TMEM147 HMX2 DAGLA IL7 SLC12A8 UBXN7 WDR88 PCNX3 CCNJ TCP10L3 RGPD1 TFEB CLEC7A
CASS4 LARP6 UBAP2L CASP4 TOMM70 HRH2 ATL1 RND3 CRHR2 GUSB HLA-E TAS2R19 RNF2 TTC39A KIAA1958 ETNK1 KLHL14 CCL3 F2 MYO9B ELP4 HSPA1L METTL25 DSCR8 SLFN12
HEATR1 COG2 FLAD1 YPEL2 POU2F1 PCDHB15 POLL TMED3 RAB3C AQP7 S100A7A SPG21 SLC27A1 MRPS22 SUSD5 NIPSNAP1 PON2 NUDT9 SLC18A2 IVNS1ABP PYCR3 COPZ1 TSPYL5 NCK1 SFTPB
CLMP RBM11 HSD17B3 TMED9 TENM1 MKRN3 CCNC PLXNA2 SHD GRM1 DDX3Y CYTL1 CHSY1 PCDHB6 HDGFL1 DYRK2 CPS1 CLIC6 MUCL1 FAM221B CNR2 WDR24 CFAP298 TM7SF3 C1QTNF9B
SPESP1 TAF12 AKT1S1 SAT1 USP25 HEPHL1 TM9SF3 SLC30A7 ARGFX PAIP1 PALMD CADPS2 NEDD4 EGR2 SLC6A4 NXF1 DNAH1 CRABP2 RAB10 MOB1A MRPS30 ISOC1 CYLC1 HACE1 RAP2B

Set: Lung
